Atg12-Atg5-Atg16 complex
Arabidopsis thaliana, Gene Ontology annotations

A protein complex required for the expansion of the autophagosomal membrane. In budding yeast, this complex consists of Atg12p, Atg5p and Atg16p.

Identifier: GO:0034274
Parent terms: is a transferase complex; part of cytoplasm
Aspect: cellular component
Evidence codes: IBA biological aspect of ancestor

Genes annotated directly (3):
- APG12B (Ubiquitin-like superfamily protein): part of, IBA
- APG5 (autophagy protein Apg5 family): part of, IBA
- ATG12A (Ubiquitin-like superfamily protein): part of, IBA
